Organism: Homo sapiens
Source: Comparative Toxicogenomics Database

Marker or mechanism genes (35):
- ACTRT2 (actin related protein T2): PMID 20128793
- ALB (albumin): PMID 20128793
- ARHGDIA (Rho GDP dissociation inhibitor alpha): PMID 20128793
- ASPN (asporin): PMID 20128793
- CAPG (capping actin protein, gelsolin like): PMID 20128793
- CLIC1 (CLIC family member 1): PMID 20128793
- COL1A1 (collagen type I alpha 1 chain): PMID 20128793
- COL3A1 (collagen type III alpha 1 chain): PMID 20128793
- COL5A1 (collagen type V alpha 1 chain): PMID 20128793
- CRABP1 (cellular retinoic acid binding protein 1): PMID 20128793
- EIF5A (eukaryotic translation initiation factor 5A): PMID 20128793
- FGG (fibrinogen gamma chain): PMID 20128793
- FOXL2 (forkhead box L2): PMID 20711176
- FTH1 (ferritin heavy chain 1): PMID 20128793
- FTL (ferritin light chain): PMID 20128793
- HBD (hemoglobin subunit delta): PMID 20128793
- LGALS1 (galectin 1): PMID 20128793
- MIF (macrophage migration inhibitory factor): PMID 20128793
- MYDGF (myeloid derived growth factor): PMID 20128793
- MYL6B (myosin light chain 6B): PMID 20128793
- NEDD4 (NEDD4 E3 ubiquitin protein ligase): PMID 20711176
- PFN1 (profilin 1): PMID 20128793
- PRDX1 (peroxiredoxin 1): PMID 20128793
- PRDX2 (peroxiredoxin 2): PMID 20128793
- RAN (RAN, member RAS oncogene family): PMID 20128793
- S100A10 (S100 calcium binding protein A10): PMID 20128793
- S100A4 (S100 calcium binding protein A4): PMID 20128793
- S100A8 (S100 calcium binding protein A8): PMID 20128793
- S100A9 (S100 calcium binding protein A9): PMID 20128793
- SERPINB5 (serpin family B member 5): PMID 20128793
- SERPINF1 (serpin family F member 1): PMID 20128793
- SFN (stratifin): PMID 20128793
- TAGLN (transgelin): PMID 20128793
- TPM1 (tropomyosin 1): PMID 20128793
- TPSB2 (tryptase beta 2): PMID 20128793

Disease: Keloid
Identifier: MESH:D007627
